Phenotype: protein/peptide modification: absent (sodium chloride)
Species: Saccharomyces cerevisiae S288C
Database: Saccharomyces Genome Database phenotype annotations
Parent terms: is a protein/peptide modification: absent

Genes whose perturbation gives this phenotype (1):
- HOG1 (mitogen-activated protein kinase HOG1): null, classical genetics, metaphase-block release, hyperosmotic stress-induced phosphorylation of Net1p on T62 and S385 is absent in null mutants durin PMID:32265285
